GO term: C21-steroid hormone metabolic process
Species: Mus musculus
Database: Gene Ontology annotations
Description: The chemical reactions and pathways involving C21-steroid hormones, steroid compounds containing 21 carbons which function as hormones.
Identifier: GO:0008207
Synonyms: C21-steroid hormone metabolism
Parent terms: is a steroid metabolic process; is a hormone metabolic process
Child terms with annotated genes: C21-steroid hormone biosynthetic process (13); C21-steroid hormone catabolic process (1); aldosterone metabolic process (5); progesterone metabolic process (14)
Aspect: biological process
Evidence codes: IBA biological aspect of ancestor; IEA electronic annotation; ISO sequence orthology; ISS sequence or structural similarity

Genes annotated directly (5):
- Hsd17b10 (hydroxysteroid (17-beta) dehydrogenase 10): involved in, ISS; ISO
- Cyp11a1 (cytochrome P450, family 11, subfamily a, polypeptide 1): involved in, IEA
- Cyp46a1 (cytochrome P450, family 46, subfamily a, polypeptide 1): involved in, IEA
- Akr1d1 (aldo-keto reductase family 1, member D1): involved in, IEA; ISO
- Cyp2d22 (cytochrome P450, family 2, subfamily d, polypeptide 22): involved in, ISO

Genes annotated directly: involved in, IBA (7):
- Hsd3b9 (hydroxy-delta-5-steroid dehydrogenase, 3 beta- and steroid delta-isomerase 9)
- Hsd3b3 (hydroxy-delta-5-steroid dehydrogenase, 3 beta- and steroid delta-isomerase 3)
- Hsd3b6 (hydroxy-delta-5-steroid dehydrogenase, 3 beta- and steroid delta-isomerase 6)
- Hsd3b4 (hydroxy-delta-5-steroid dehydrogenase, 3 beta- and steroid delta-isomerase 4)
- Hsd3b1 (hydroxy-delta-5-steroid dehydrogenase, 3 beta- and steroid delta-isomerase 1)
- Hsd3b2 (hydroxy-delta-5-steroid dehydrogenase, 3 beta- and steroid delta-isomerase 2)
- Hsd3b5 (hydroxy-delta-5-steroid dehydrogenase, 3 beta- and steroid delta-isomerase 5)

Further genes annotated to more specific terms (21):
Afp, Akr1c13, Akr1c18, Akr1c19, Akr1c21, Akr1c6, Cacna1h, Cyp11b1, Cyp11b2, Cyp17a1, Cyp21a1, Cyp27a1, Dhrs9, Ednrb, Scnn1b, Scp2, Srd5a1, Star, Stard3, Stat5b, Tspo
